Organism: Homo sapiens
Source: miEAA, NPInter mature

microRNAs (1):
- hsa-miR-372-3p

microRNA set: JMJD2A
